GO term: neuron-glial cell signaling
Species: Canis lupus familiaris
Database: Gene Ontology annotations
Description: Cell-cell signaling that mediates the transfer of information from a neuron to a glial cell. This signaling has been shown to be mediated by various molecules released by different types of neurons, e.g. glutamate, gamma-amino butyric acid (GABA), noradrenaline, acetylcholine, dopamine and adenosine.
Identifier: GO:0150099
Synonyms: neuron-glia signaling; neuron-glia signalling; neuron-glial cell signalling; neurone-glia signaling; neurone-glia signalling; neurone-glial cell signaling
Parent terms: is a cell-cell signaling
Aspect: biological process
Evidence codes: IEA electronic annotation

Genes annotated directly (1):
- ADRA1A (adrenoceptor alpha 1A): involved in, IEA
